Organism: Saccharomyces cerevisiae
Source: YeastEnrichr library GO Biological Process 2018
Set type: genes annotated to a Gene Ontology biological process

Genes (66):
VCX1, YCF1, CIN10, FUN26, YOL075C, YOL163W, FCY21, BPT1, ITR1, PDR15, AAC3, YOL162W, YEA4, FLC2, AUS1, PDR10, SUL1, ATO3, UGA4, ADY2, VPS73, VMA9, PDR18, SIT1, YFL040W,
AZR1, TAT1, YHK8, GNP1, YOR365C, RIM2, TPO1, VMA2, PUG1, FCY22, AQY1, STL1, YDR338C, PDR11, THI7, VMR1, CTP1, NFT1, PDR12, GGC1, FLC1, GEX1, TPO3, FUI1, NRT1,
TPO4, PCA1, YBT1, TPO2, FUR4, AQY2, YKR104W, GEX2, PMC1, AQR1, PHO89, PET9, AVT6, AQY3, ADP1, PDR5

Gene list: transmembrane transport (GO:0055085)
